Organism: Homo sapiens
Source: Enrichr library Enrichr Submissions TF-Gene Coocurrence
Set type: genes that most often occur with a transcription factor in gene lists submitted by users
Resource: http://amp.pharm.mssm.edu/Enrichr

Genes (299):
ABCB1 ACOT7 ACTB ADRM1 AHCY AKAP8 ALDOA ALYREF APRT ARHGDIA ARMC6 ASPSCR1 ATAD3A ATP5F1D AURKB BHLHE40 BOP1 BYSL C1QBP CAD CAPN15 CCDC124 CCDC86 CD320 CDC20
CDKN1A CDT1 CELSR1 CHTF18 CIC CIRBP CKB CLPP CLUH COLEC11 COMTD1 CPSF1 CSTB CTDSP2 CTPS1 CTU2 DAZAP1 DCTPP1 DDIT4 DDOST DDR2 DDX21 DDX39A DDX54 DDX56
DHX15 DHX30 DHX37 DKC1 DNMT1 DNPEP DOHH DOT1L DPH2 DPP7 DUSP6 EEF1D EEF2 EGR1 EIF1 EIF3B EIF3G EIF4EBP1 EIF5A ENO1 EPRS1 EXOSC5 FANCA FARSA FASN
FASTKD4 FBL FEM1C FEN1 FKBP4 FOS FSCN1 FUS GAA GADD45B GALK1 GDF15 GNL3 GPATCH4 GPI GPX4 GRWD1 GTPBP4 H2AX HHAT HMGA1 HNRNPA1 HNRNPAB HNRNPD HNRNPF
HNRNPH1 HNRNPL HNRNPM HNRNPU HOOK1 HOOK2 HSP90AB1 HSPA8 HSPA9 HSPB1 HSPBP1 HSPD1 HSPH1 ID1 ID3 IER2 IFRD2 ILF3 IMP4 IMPDH2 IPO4 ITM2C JUN JUNB KHSRP
KLF16 KMT2B LMNA LMNB1 LMNB2 LONP1 LRFN4 LRIG1 LSM4 LSM7 LTBP4 LUC7L LYAR MAP2K2 MBD3 MCM2 MCM3 MCM5 MCM6 MCM7 MIB2 MIF MKNK2 MLF2 MRPL12
MRPL4 MRPL41 MRPS12 MRPS7 MRTO4 MT2A MTFP1 MYBBP1A MYC NAPSA NASP NAT10 NCLN NCOA3 NCOR2 NDUFS7 NEURL1 NHP2 NLE1 NME1 NOC4L NOL6 NOLC1 NOP14 NOP16
NOP2 NOP53 NOP56 NOP58 NPM1 NR5A1 NUCLEOLIN ODC1 PA2G4 PDLIM7 PDPK1 PES1 PFAS PHGDH PIM3 PITRM1 PKM PKMYT1 PKN1 PLEC PLK1 POLD1 POLD2 POLR1B POLR1G
POLR2D POLR2E POLRMT POPDC1 PPAN PPIF PPRC1 PRG2 PRKCSH PRMT1 PRNP PRPF19 PTBP1 PUF60 PUS1 PXDN QTRT1 RAN RBM28 RCC1 RCC2 RECQL4 REXO1 RNF126 RNH1
RPL13 RPL18A RPL36 RPL8 RPLP1 RPLP2 RPS14 RPS15 RPS2 RPS21 RPS28 RPS5 RPS9 RRM2 RRP1 RRP12 RRP9 RRS1 RUVBL2 SAFB2 SERPINB8 SF3A2 SGTA SHMT2 SLC19A1
SLC1A5 SLC25A10 SLC25A22 SLC29A1 SLC3A2 SLC7A5 SNRNP70 SNRPB SQSTM1 SRCAP SRM SRRT SRSF1 SRSF2 SRSF6 SRSF7 SSBP4 TACC3 TBL3 TCF3 TCOF1 TELO2 TFAP4 TFRC THOP1
TIMM10 TIMM13 TIMM44 TK1 TMEM201 TMPO TOMM40 TRAF3 TRAP1 TRIM28 TRMT1 TRMT61A TUBB TUBB4B U2AF2 UBE2S UHRF1 VARS1 WDR18 WDR4 WDR46 WDR74 XAB2 ZMYND8

Gene list: DUS3L
